XPO7 (Homo sapiens): relations recorded in MSigDB transcription factor motif sets

XPO7 has its expression controlled by CDX2; FOXC1; FOXF2; FOXJ1; FOXO1; FOXO4; HLF; LEF1; MEIS1; MTF1; MYB; MYOD1; NFIL3; PAX4; SPZ1; VDR.